Gene set: HP_PREMATURE_VENTRICULAR_CONTRACTION
Species: Homo sapiens
Database: MSigDB 2026.2.Hs, Human Phenotype Ontology
Description: Premature ventricular contraction. Premature ventricular contractions (PVC) or ventricular extrasystoles are premature contractions of the heart that arise in response to an impulse in the ventricles rather than the normal impulse from the sinoatrial (SA) node. [https://orcid.org/0000-0002-0736-9199, PMID:30422584, PMID:32063472, PMID:32528299]
Exact source: HP:0006682

Members (36):
PPP1R13L, KCNE1, DSG2, TRDN, CASQ2, CNBP, DSP, CALM1, SCN5A, TANGO2, CDH2, KCNJ2, RYR1, TNNI3K, DPP6, RYR2, PKP2, POPDC2, TECRL, NFIX, SLC25A20, POLG2, KCNJ5, JUP, DEPDC5,
TOR1AIP1, NAA10, CACNA1S, MYZAP, EMD, VEZF1, TMEM43, HCN4, CALM2, ALPK3, DOHH
